Organism: Mus musculus
Source: TargetScan Mouse
Method: predicted from conserved seed matches in 3' UTRs; 8mer sites are usually the strongest, then 7mer-m8 and 7mer-A1

Predicted targets whose best site is 7mer-1a (58):
Adamts3, Ago1, Ahcyl2, Aldh1a1, Arhgap21, Atg16l2, Bag4, Baiap2l1, Btaf1, Ccdc97, Col22a1, Cttnbp2nl, Dars2, Dcps, Eif5, Erp44, Fam222b, Fbrs, Ggcx, Gm5464, Hdhd2, Hmox2, Hspb6, Ints3, Ipo9,
Josd1, Kctd17, Lix1l, M6pr, Naa15, Pcdh1, Pdgfc, Pea15a, Pgf, Prdm11, Ptcd1, Ptgis, Rce1, Septin7, Setd7, Skp1, Slc16a10, Smad2, Stxbp5l, Tbl1x, Tceal8, Tcp1, Tial1, Tmem135, Tmem266,
Tomm6, Ubfd1, Zbtb3, Zfand3, Zfp202, Zfp467, Zfp704, Zfp764l1

Predicted targets whose best site is 7mer-m8 (175):
1700012B09Rik 2200002D01Rik A730020M07Rik Aars1 Acer3 Acvr1b Add1 Angpt4 Ankrd52 Apba1 Arc Arel1 Arhgap19 Arhgap32 Atf6 Atrn Axl B3gat1 Bahd1 Bcl2l11 Bcl7a Bhlhe22 C2cd2l Cacna1i Cbfa2t2
Cbl Ccdc6 Ccni Cd72 Cdip1 Cdk17 Cdk6 Cdr2l Chmp7 Clcf1 Clcn5 Csnk1g1 Ctif Cyb561d1 Dgkk Dlg4 Dll1 Dnajc16 Dusp16 Efna1 Eif2b3 Faf1 Fchsd1 Fgfr1 Fhip1b
Fmnl3 Fzd5 Gatad2b Ghitm Git1 Gmppa Gpat4 Hao1 Heyl Id4 Iffo2 Igf2bp1 Igfbp5 Ikbke Kat6b Kat7 Kcnj10 Kcnj3 Kcnk5 Khsrp Kif2a Kif5a Kifc2 Klhl29 Kpna4
Lin52 Lmf1 Lonrf1 Lrp10 Lsm12 Luc7l3 Mapkapk2 Mlec Mmp14 Mmp9 Mpi Mrpl47 Msi1 Nav2 Ncdn Ncor1 Nfatc2ip Nfib Nnat Nos1 Nova2 Nucks1 Nxn Oxsr1 Pag1
Pak3 Pcdh12 Pde1a Pgap2 Pggt1b Phospho1 Pigv Pim2 Pkdcc Plaat1 Plcb2 Plekha6 Plekha8 Polr2c Polr3a Ppm1f Prps2 Prtg Psca Ptpn13 Ptprk Rab1b Rad51d Rap1b Rap2b
Rbms1 Rgma Rnf11 Rnf24 Rnps1 Ror1 Sack1f Scn1b Sdcbp Sema4g Serf2 Sesn2 Sh3pxd2a Slc11a2 Slco3a1 Sncb Sntb2 Snx27 Snx33 Socs6 Spred3 Src Srrm4 Stx17 Stx6
Tctn1 Tfg Tgfb2 Tmem184b Tmem50b Tnks Tnpo1 Tomm70a Top1 Trabd2b Tspan14 Ube2l6 Ubox5 Ubtd2 Ubtf Ufm1 Unc5d Uqcc1 Vcf1 Vps9d1 Wiz Xpo4 Ywhaz Zdhhc18 Zfp449

Predicted targets whose best site is 8mer (200):
4632415L05Rik, Aak1, Abat, Acadvl, Actr1b, Adcyap1r1, Adgrb1, Adrb2, Aff2, Afm, Aif1, Alx4, Amotl2, Apba2, Appl2, Arpc4, Asb4, Atf7, Avl9, Bbc3, Bbs4, Bcl2, Bcl2l2, Bmp2k, Brpf3,
Btc, C1qtnf7, Cct3, Cd300lg, Cd47, Cdc34, Cep19, Cimap2, Cln6, Cmklr1, Cnih4, Cnnm1, Cntnap2, Cog2, Col12a1, Cpxm2, Creb3l2, Crebl2, Crtc2, Cyb5b, Cyb5r1, Cyp8b1, D17H6S53E, Dab2ip, Dclre1b,
Ddah1, Ddi2, Dele1, Disp3, Dmrta2, Dnajb12, Dnm3, Dtx1, Edc3, Eloa, Enc1, Ephb3, Esr2, Exoc5, Ext1, Eya3, Fam20a, Fasl, Fbxl16, Fbxo41, Fermt1, Fgd3, Flad1, Frey1, Frmd4a,
Get1, Gfi1, Gm11444, Golt1b, Gpt2, Gria3, Grin2d, Hddc2, Hipk2, Hnf1b, Hnrnpa1, Hoxc10, Hoxd4, Hs3st1, Hyal1, Il17ra, Iqsec2, Itpripl2, Kcnc1, Kdm2b, Klf14, Klhl3, Kmt2d, Lenep, Lgi3,
Lgmn, Lingo1, Llgl2, Lmbr1l, Lox, Lrrc75b, Lyve1, Map4, Map4k5, Marcksl1, Mcrs1, Mctp2, Mef2d, Mia3, Mib1, Mob3b, Mob4, Mphosph9, Mrps17, Mthfsd, Ncald, Ndst1, Nfix, Nkain1, Notum,
Nr6a1, Nrp2, Nucb2, Olfm1, P3h2, Pcdh19, Pde4b, Pdgfra, Pfkfb4, Pheta2, Phldb1, Phlpp2, Pip4k2b, Plag1, Plch2, Plpp3, Pml, Poldip2, Pou2f2, Prrg3, Pyroxd1, Rab37, Rab3il1, Rap1a, Rasd2,
Rassf6, Reps2, Rims4, Rnf2, Rsbn1l, Rsc1a1, Sash1, Scamp5, Scel, Scfd1, Scimp, Selenoi, Sf1, Sfxn5, Shroom2, Slc1a3, Slc25a11, Slc2a8, Slc8a1, Smyd3, Sncaip, Sned1, Sort1, Spindoc, Srpk1,
Stard3, Syt2, Syt7, Tcf12, Tex264, Them6, Tirap, Tlnrd1, Tmem150a, Tmem150c, Tmem245, Tmem65, Tnfrsf12a, Tnfrsf19, Trim24, Trim62, Ube2f, Wasf2, Wdr59, Wnt4, Zbtb2, Zdhhc15, Zfp335, Zfp592, Zfp787

microRNA family: miR-149-5p
